Organism: Xenopus tropicalis
Source: Alliance of Genome Resources disease annotations
Evidence codes: IEA electronic annotation

Associated genes (8):
- rheb (Ras homolog, mTORC1 binding): implicated via orthology, IEA based on Rheb (Dme)
- flna (filamin A): marker via orthology, IEA based on FLNA (Hsa)
- mtor (mechanistic target of rapamycin kinase): implicated via orthology, IEA based on Mtor (Rno)
- tsc1 (TSC complex subunit 1): implicated via orthology, IEA based on TSC1 (Hsa), Tsc1 (Mmu); IEA based on TSC1 (Hsa)
- tsc2 (TSC complex subunit 2): implicated via orthology, IEA based on TSC2 (Hsa), Tsc2 (Mmu), gig (Dme), tsc2 (Dre) | marker via orthology, IEA based on TSC2 (Hsa)
- mmp9.2 (matrix metallopeptidase 9 gene 2): marker via orthology, IEA based on MMP9 (Hsa)
- rhebl1 (RHEB like 1): implicated via orthology, IEA based on Rheb (Dme)
- bmp4 (bone morphogenetic protein 4): marker via orthology, IEA based on BMP4 (Hsa)

Further genes annotated to more specific terms (1):
ifng

Disease: tuberous sclerosis
A hamartoma syndrome that is characterized by the growth of numerous noncancerous tumors in many parts of the body.
Identifier: DOID:13515
Synonyms: adenoma sebaceum; Bourneville's Disease; Bourneville's Syndrome; Bourneville disease; Bourneville phacomatosis; Bourneville phakomatosis
Parent terms: is a autosomal dominant disease; is a hamartoma syndrome; is a Multiple Primary Neoplasms; is a Nervous System Heredodegenerative Disorders; is a Neurocutaneous Syndromes; is a Malformations of Cortical Development, Group I; is a Hereditary Neoplastic Syndromes
Child terms with annotated genes: tuberous sclerosis 1 (1); tuberous sclerosis 2 (2)
